# Heme biosynthesis (HEMBS)

Organism: Drosophila melanogaster
Source: FlyBase metabolic pathways

Members (11):
Ppox Hmbs Urod FeCH Coprox Alas CG5532 Pbgs CG3803 Uros1 Cox10

Identifier: FBgg0002128
Parent terms: subgroup of Cofactors, carriers and vitamin metabolism (COCAVIT)
